Organism: Homo sapiens
Source: GTRD 20.06 (part 4 of 6)
Method: at least one ChIP-seq meta-cluster of the factor in the promoter, -1000 to +100 bp from the transcription start site

Bound genes, continued:
HDGFL2, HDGFL3, HDHD2, HDHD3, HDHD5, HDHD5-AS1, HDIP1, HDLBP, HEATR1, HEATR3, HEATR5A, HEATR5A-DT, HEATR5B, HEATR6, HEBP1, HEBP2, HECA, HECTD1, HECTD2, HECTD3, HECTD4, HECW1, HECW2, HEG1, HEIH,
HELB, HELLS, HELQ, HELZ, HELZ2, HEMK1, HEMK2, HENMT1, HERC1, HERC2P2, HERC3, HERC4, HERC5, HERC6, HERPUD1, HERPUD2, HERPUD2-AS1, HES1, HES2, HES4, HES6, HES7, HEXA, HEXA-AS1, HEXB,
HEXD, HEXIM1, HEXIM2, HEXIM2-AS2, HEY1, HEYL, HFE, HGH1, HGS, HGSNAT, HHAT, HHEX, HHIP, HHIP-AS1, HIBADH, HIBCH, HIC1, HID1, HIF1A, HIF1A-AS3, HIF1AN, HIF3A, HIGD1A, HIGD1B, HIGD2A,
HIGD2B, HIKESHI, HILPDA, HILPDA-AS1, HINFP, HINT1, HINT2, HINT3, HIP1, HIP1R, HIPK1, HIPK1-AS1, HIPK2, HIPK3, HIRA, HIRIP3, HIST1H3B, HIST1H3C, HIST2H2AA3, HIST2H2BB, HIVEP1, HIVEP2, HIVEP3, HJURP, HK1,
HK2, HK2-DT, HK3, HKDC1, HLA-A, HLA-DMA, HLA-E, HLA-F, HLA-F-AS1, HLCS, HLCS-AS1, HLF, HLTF, HLX, HLX-AS1, HM13, HMBOX1, HMBS, HMCES, HMCN1, HMG20A, HMG20B, HMGA1, HMGA2, HMGB1,
HMGB1P5, HMGB2, HMGB3, HMGB3P22, HMGCL, HMGCLL1, HMGCR, HMGCS1, HMGN1, HMGN1P32, HMGN2, HMGN3, HMGN4, HMGN5, HMGXB3, HMGXB4, HMMR, HMOX1, HMOX2, HMSD, HNF1A, HNF1A-AS1, HNF4A, HNF4G, HNRNPA0,
HNRNPA1, HNRNPA2B1, HNRNPA3, HNRNPAB, HNRNPC, HNRNPD, HNRNPDL, HNRNPF, HNRNPH1, HNRNPH2, HNRNPH3, HNRNPK, HNRNPL, HNRNPLL, HNRNPM, HNRNPR, HNRNPU, HNRNPUL1, HNRNPUL2, HNRNPUL2-BSCL2, HOGA1, HOMER1, HOMER2, HOMER3, HOMEZ,
HOOK1, HOOK2, HOOK3, HOPX, HORMAD1, HOTAIRM1, HOXA-AS3, HOXA1, HOXA10, HOXA10-HOXA9, HOXA13, HOXA2, HOXA3, HOXA4, HOXA5, HOXA6, HOXB-AS1, HOXB-AS3, HOXB2, HOXB3, HOXB5, HOXB6, HOXB7, HOXB8, HOXB9,
HOXC-AS1, HOXC10, HOXC13-AS, HOXC4, HOXC6, HOXC8, HOXC9, HOXD1, HOXD10, HOXD13, HOXD3, HOXD8, HP1BP3, HPCA, HPCAL1, HPD, HPDL, HPF1, HPGD, HPRT1, HPS1, HPS3, HPS4, HPS5, HPS6,
HPSE, HR, HRAS, HRCT1, HRH1, HRH2, HRH3, HRK, HROB, HS1BP3, HS2ST1, HS3ST1, HS3ST3B1, HS3ST6, HS6ST1, HSBP1, HSBP1L1, HSCB, HSD11B1-AS1, HSD11B1L, HSD11B2, HSD17B1, HSD17B1-AS1, HSD17B10, HSD17B11,
HSD17B12, HSD17B14, HSD17B3, HSD17B4, HSD17B6, HSD17B7, HSD17B7P2, HSD17B8, HSD3B7, HSD52, HSDL1, HSDL2, HSF1, HSF2, HSF2BP, HSP90AA1, HSP90AB1, HSP90B1, HSPA12A, HSPA12A-AS1, HSPA13, HSPA14, HSPA1A, HSPA1B, HSPA1L,
HSPA2, HSPA2-AS1, HSPA4, HSPA4L, HSPA5, HSPA5-DT, HSPA5P1, HSPA6, HSPA8, HSPA9, HSPB1, HSPB6, HSPB8, HSPB9, HSPBAP1, HSPBP1, HSPD1, HSPE1, HSPE1-MOB4, HSPG2, HSPH1, HTATIP2, HTATSF1, HTD2, HTR5A,
HTR7P1, HTRA1, HTRA2, HTRA3, HTT, HTT-AS, HUNK, HUS1, HUWE1, HYAL2, HYAL3, HYCC1, HYCC2, HYDIN, HYI, HYI-AS1, HYKK, HYLS1, HYMAI, HYOU1, HYPK, IAH1, IARS1, IARS2, IBA57,
IBA57-DT, IBTK, ICA1L, ICAM1, ICAM3, ICE1, ICE2, ICMT, ICMT-DT, ID1, ID2, ID2-AS1, ID3, ID4, IDE, IDH1, IDH1-AS1, IDH2, IDH3A, IDH3B, IDH3G, IDI1, IDI2-AS1, IDNK, IDS,
IDUA, IER2, IER3, IER3IP1, IER5, IER5L, IFFO2, IFI27L1, IFI27L2, IFI30, IFI35, IFI6, IFIT5, IFNAR1, IFNAR2, IFNGR1, IFNGR2, IFNLR1, IFRD1, IFRD2, IFT122, IFT140, IFT172, IFT20, IFT22,
IFT25, IFT27, IFT38, IFT43, IFT46, IFT52, IFT54, IFT56, IFT57, IFT70A, IFT70B, IFT74, IFT74-AS1, IFT80, IFT81, IFT88, IFTAP, IGBP1, IGDCC4, IGF1R, IGF2BP1, IGF2BP2, IGF2BP2-AS1, IGF2BP3, IGF2R,
IGFBP1, IGFBP2, IGFBP3, IGFBP4, IGFBP6, IGFBP7, IGFBP7-AS1, IGFBPL1, IGFL4, IGHMBP2, IGKV6D-41, IGLV1-47, IGLVV-66, IGSF1, IGSF11, IGSF22, IGSF3, IGSF8, IGSF9, IGSF9B, IHH, IHO1, IK, IKBIP, IKBKB,
IKBKB-DT, IKBKG, IKZF2, IKZF3, IKZF5, IL10RA, IL10RB, IL11, IL11RA, IL12A, IL12A-AS1, IL12B, IL12RB2, IL13RA1, IL15, IL17B, IL17D, IL17RA, IL17RB, IL17RC, IL17RD, IL18, IL18R1, IL1R1, IL1RAP,
IL20RA, IL21R, IL22RA1, IL23A, IL2RB, IL34, IL4I1, IL4R, IL5, IL5RA, IL6R, IL6ST, IL6ST-DT, ILDR1, ILDR2, ILF2, ILF3, ILF3-DT, ILK, ILKAP, ILRUN, ILRUN-AS1, IMMP1L, IMMP2L, IMMT,
IMP3, IMP3P2, IMP4, IMPA1, IMPA2, IMPACT, IMPDH1, IMPDH1P10, IMPDH2, INAFM1, INAFM2, INAVA, INCA1, INCENP, INF2, ING1, ING2, ING2-DT, ING3, ING4, ING5, INGX, INHA, INHBA, INHBB,
INHBE, INIP, INKA1, INKA2, INKA2-AS1, INO80, INO80B, INO80B-WBP1, INO80C, INO80E, INPP1, INPP4A, INPP4B, INPP5A, INPP5B, INPP5D, INPP5E, INPP5F, INPP5J, INPP5K, INPPL1, INSIG1, INSIG1-DT, INSIG2, INSL4,
INSL6, INSR, INTS1, INTS10, INTS11, INTS12, INTS13, INTS14, INTS15, INTS2, INTS3, INTS4, INTS5, INTS6, INTS6-AS1, INTS6L, INTS6L-AS1, INTS6P1, INTS7, INTS8, INTS9, INTU, INVS, IP6K1, IP6K2,
IPMK, IPO11, IPO13, IPO4, IPO5, IPO7, IPO8, IPO9, IPO9-AS1, IPPK, IQANK1, IQCB1, IQCC, IQCE, IQCH, IQCH-AS1, IQCK, IQCN, IQGAP1, IQGAP2, IQGAP3, IQSEC1, IQSEC2, IQSEC3P3, IQUB,
IRAG1, IRAG1-AS1, IRAK1, IRAK1BP1, IRAK2, IRAK3, IRAK4, IREB2, IRF1, IRF2, IRF2-DT, IRF2BP1, IRF2BP2, IRF2BPL, IRF3, IRF5, IRF6, IRF7, IRF8, IRF9, IRGQ, IRS1, IRS2, IRX2, IRX3,
ISCA1, ISCA2, ISCU, ISG15, ISG20, ISG20L2, ISL1, ISL1-DT, ISL2, ISLR2, ISOC1, ISOC2, IST1, ISY1, ISY1-RAB43, ISYNA1, ITCH, ITFG1, ITFG2, ITFG2-AS1, ITGA1, ITGA11, ITGA2, ITGA3, ITGA4,
ITGA5, ITGA6, ITGA7, ITGA9, ITGA9-AS1, ITGAE, ITGAV, ITGAX, ITGB1, ITGB1-DT, ITGB1BP1, ITGB3, ITGB3BP, ITGB4, ITGB5, ITGB7, ITIH5, ITK, ITM2B, ITM2C, ITPA, ITPK1, ITPKA, ITPKB, ITPKC,
ITPR1, ITPR1-DT, ITPR2, ITPR3, ITPRID1, ITPRID2, ITPRIP, ITPRIPL2, ITSN1, ITSN2, IVD, IVNS1ABP, IWS1, IZUMO1, IZUMO4, JADE1, JADE2, JADE3, JAG1, JAGN1, JAK1, JAK2, JAK3, JAKMIP1, JAKMIP1-DT,
JAM3, JARID2, JARID2-AS1, JAZF1, JCAD, JDP2, JKAMP, JMJD1C, JMJD4, JMJD6, JMJD7, JMJD7-PLA2G4B, JMJD8, JMY, JOSD1, JOSD2, JPH1, JPT1, JPT2, JPX, JRK, JRKL, JSRP1, JTB, JTB-DT,
JUN, JUNB, JUND, JUP, KALRN, KANK1, KANK2, KANK3, KANSL1, KANSL1-AS1, KANSL1L, KANSL2, KANSL3, KANTR, KARS1, KARS1P2, KASH5, KAT14, KAT2A, KAT2B, KAT5, KAT6A, KAT6B, KAT7, KAT8,
KATNA1, KATNAL1, KATNAL2, KATNB1, KATNBL1, KATNIP, KAZALD1, KAZALD1-DT, KAZN, KBTBD11, KBTBD11-AS1, KBTBD11-OT1, KBTBD2, KBTBD3, KBTBD4, KBTBD6, KBTBD6-DT, KBTBD7, KBTBD8, KCMF1, KCNAB1, KCNAB2, KCNB1, KCNC1, KCNC2,
KCNC3, KCNC4, KCNC4-DT, KCND1, KCNE3, KCNE4, KCNF1, KCNG1, KCNG3, KCNH1, KCNH2, KCNH3, KCNH4, KCNH6, KCNH8, KCNIP1-AS1, KCNIP2, KCNIP2-AS1, KCNIP3, KCNIP4, KCNJ10, KCNJ2, KCNJ2-AS1, KCNJ4, KCNJ5-AS1,
KCNJ6, KCNJ8, KCNK1, KCNK12, KCNK3, KCNK5, KCNK7, KCNMB4, KCNN1, KCNN3, KCNN4, KCNQ1, KCNQ1OT1, KCNS1, KCNS2, KCNS3, KCNT1, KCNT2, KCP, KCTD1, KCTD10, KCTD11, KCTD12, KCTD13, KCTD14,
KCTD15, KCTD16, KCTD17, KCTD18, KCTD19, KCTD2, KCTD20, KCTD21, KCTD21-AS1, KCTD3, KCTD5, KCTD6, KCTD7, KCTD8, KCTD9, KDELR1, KDELR2, KDELR3, KDF1, KDM1A, KDM1B, KDM2A, KDM2B, KDM3A, KDM3B,
KDM4A, KDM4B, KDM4C, KDM4D, KDM5A, KDM5B, KDM5C, KDM6A, KDM6B, KDM7A, KDM7A-DT, KDM8, KDSR, KDSR-DT, KEAP1, KF456478.1, KGD4, KHDC1, KHDC1-AS1, KHDC4, KHDRBS1, KHDRBS2, KHDRBS3, KHK, KHNYN,
KHSRP, KIAA0040, KIAA0232, KIAA0319, KIAA0319L, KIAA0513, KIAA0586, KIAA0753, KIAA0825, KIAA0930, KIAA1143, KIAA1191, KIAA1191P2, KIAA1217, KIAA1328, KIAA1549, KIAA1586, KIAA1671, KIAA1755, KIAA1958, KIAA2013, KIAA2013P1, KICS2, KIDINS220, KIF11,
KIF13A, KIF13B, KIF14, KIF15, KIF16B, KIF17, KIF18A, KIF18B, KIF1B, KIF1C, KIF20A, KIF20B, KIF21A, KIF21B, KIF22, KIF23, KIF23-AS1, KIF26A, KIF27, KIF2A, KIF2C, KIF3A, KIF3B, KIF3C, KIF4A,
KIF5A, KIF5B, KIF5C, KIF7, KIF9, KIFAP3, KIFBP, KIFC1, KIFC2, KIFC3, KILH, KIN, KIRREL1, KIRREL3, KIRREL3-AS3, KITLG, KIZ, KLC1, KLC2, KLC3, KLC4, KLF10, KLF11, KLF13, KLF15,
KLF16, KLF2, KLF2-DT, KLF3, KLF4, KLF6, KLF7, KLHDC1, KLHDC10, KLHDC2, KLHDC3, KLHDC4, KLHDC7A, KLHDC8B, KLHDC9, KLHL11, KLHL12, KLHL13, KLHL17, KLHL18, KLHL2, KLHL20, KLHL21, KLHL22, KLHL24,
KLHL25, KLHL26, KLHL27, KLHL28, KLHL29, KLHL31, KLHL32, KLHL35, KLHL36, KLHL42, KLHL5, KLHL7, KLHL8, KLHL9, KLK10, KLK11, KLK13, KLK2, KLK6, KLLN, KLRG1, KLRG2, KMT2A, KMT2B, KMT2C,
KMT2D, KMT2E, KMT5A, KMT5AP2, KMT5B, KMT5C, KNDC1, KNL1, KNOP1, KNSTRN, KNTC1, KPNA1, KPNA2, KPNA3, KPNA4, KPNA5, KPNA6, KPNA7, KPNB1, KPNB1-DT, KPTN, KRABD1, KRABD2, KRABD3, KRABD4,
KRABD5, KRAS, KRCC1, KREMEN1, KRI1, KRIT1, KRR1, KRT10, KRT10-AS1, KRT15, KRT17P3, KRT18, KRT18P13, KRT18P14, KRT18P16, KRT18P17, KRT18P18, KRT18P31, KRT18P39, KRT18P4, KRT18P7, KRT23, KRT4, KRT5, KRT7,
KRT7-AS, KRT72, KRT73-AS1, KRT78, KRT8, KRT80, KRT86, KRT8P12, KRT8P15, KRT8P8, KRTAP5-5, KRTAP5-AS1, KRTCAP2, KRTCAP3, KSR1, KSR2, KTI12, KTN1, KTN1-AS1, KXD1, KY, KYAT1, KYAT3, L1CAM, L2HGDH,
L3HYPDH, L3MBTL1, L3MBTL2, LACC1, LACTB, LACTB2, LACTB2-AS1, LAD1, LAG3, LAGE3, LAMA1, LAMA3, LAMA5, LAMB1, LAMB2, LAMB3, LAMC1, LAMC2, LAMC3, LAMP1, LAMP2, LAMTOR1, LAMTOR2, LAMTOR3, LAMTOR4,
LAMTOR5, LAMTOR5-AS1, LANCL1, LANCL2, LANCL3, LAP3, LAPTM4A, LAPTM4B, LARGE1, LARGE1-AS1, LARGE2, LARP1, LARP1B, LARP4, LARP4B, LARP4B-DT, LARP6, LARP7, LARS1, LARS2, LAS1L, LASP1, LAT2, LATS1, LATS2,
LBH, LBHD1, LBR, LBX2, LCA5, LCA5L, LCAT, LCDR, LCIIAR, LCK, LCLAT1, LCMT1, LCMT1-AS1, LCMT1-AS2, LCMT2, LCN2, LCOR, LCORL, LCP1, LDAF1, LDAH, LDB1, LDHA, LDHB, LDHC,
LDHD, LDLR, LDLRAD3, LDLRAD4, LDLRAP1, LDOC1, LEF1, LEF1-AS1, LEFTY1, LEKR1, LEMD1, LEMD1-DT, LEMD2, LEMD3, LENG1, LENG8, LENG8-AS1, LENG9, LEO1, LEPR, LEPROT, LEPROTL1, LERFS, LETM1, LETM2,
LETMD1, LETR1, LFNG, LGALS1, LGALS2, LGALS3, LGALS3BP, LGALS8, LGALSL, LGI4, LGMN, LGR4, LGR5, LGR6, LHB, LHCGR, LHFPL2, LHFPL4, LHFPL5, LHPP, LHX1, LHX2, LHX3, LHX4, LHX6,
LHX8, LIAS, LIAT1, LIF-AS1, LIFR, LIFR-AS1, LIG1, LIG3, LIG4, LIMA1, LIMCH1, LIMD1, LIMD2, LIMK1, LIMK2, LIMS1, LIMS2, LIN28B, LIN37, LIN52, LIN54, LIN7A, LIN7B, LIN7C, LIN9,
LINC-PINT, LINC00112, LINC00173, LINC00240, LINC00244, LINC00261, LINC00304, LINC00327, LINC00334, LINC00339, LINC00466, LINC00467, LINC00469, LINC00471, LINC00472, LINC00473, LINC00479, LINC00506, LINC00540, LINC00574, LINC00605, LINC00612, LINC00620, LINC00629, LINC00632,
LINC00652, LINC00654, LINC00658, LINC00662, LINC00665, LINC00667, LINC00680, LINC00853, LINC00857, LINC00863, LINC00869, LINC00877, LINC00879, LINC00881, LINC00886, LINC00896, LINC00906, LINC00910, LINC00921, LINC00933, LINC00939, LINC00940, LINC00941, LINC00954, LINC00960,
LINC01003, LINC01011, LINC01012, LINC01089, LINC01101, LINC01115, LINC01124, LINC01126, LINC01128, LINC01132, LINC01134, LINC01140, LINC01143, LINC01144, LINC01145, LINC01149, LINC01159, LINC01201, LINC01270, LINC01271, LINC01273, LINC01275, LINC01278, LINC01285, LINC01300,
LINC01315, LINC01322, LINC01336, LINC01347, LINC01348, LINC01359, LINC01376, LINC01381, LINC01409, LINC01431, LINC01433, LINC01436, LINC01460, LINC01465, LINC01482, LINC01484, LINC01504, LINC01508, LINC01511, LINC01535, LINC01547, LINC01554, LINC01558, LINC01567, LINC01569,
LINC01572, LINC01582, LINC01586, LINC01600, LINC01606, LINC01607, LINC01623, LINC01635, LINC01671, LINC01679, LINC01686, LINC01703, LINC01730, LINC01757, LINC01775, LINC01778, LINC01779, LINC01816, LINC01818, LINC01833, LINC01843, LINC01844, LINC01852, LINC01902, LINC01925,
LINC01946, LINC01947, LINC01956, LINC01962, LINC01970, LINC01973, LINC01990, LINC02018, LINC02026, LINC02028, LINC02029, LINC02043, LINC02090, LINC02130, LINC02166, LINC02175, LINC02193, LINC02202, LINC02210, LINC02210-CRHR1, LINC02226, LINC02236, LINC02259, LINC02268, LINC02280,
LINC02288, LINC02321, LINC02352, LINC02356, LINC02361, LINC02372, LINC02381, LINC02396, LINC02453, LINC02454, LINC02470, LINC02482, LINC02506, LINC02569, LINC02572, LINC02582, LINC02583, LINC02593, LINC02609, LINC02614, LINC02615, LINC02633, LINC02643, LINC02693, LINC02709,
LINC02722, LINC02724, LINC02735, LINC02739, LINC02747, LINC02749, LINC02762, LINC02774, LINC02777, LINC02818, LINC02831, LINC02846, LINC02851, LINC02863, LINC02864, LINC02870, LINC02872, LINC02882, LINC02899, LINC02901, LINC02902, LINC02958, LINC02963, LINC02965, LINC02971,
LINC02980, LINC02981, LINC02985, LINC02987, LINC03009, LINC03011, LINC03014, LINC03015, LINC03020, LINC03034, LINC03040, LINC03052, LINC03057, LINC03065, LINC03100, LINC03126, LINC03143, LINC03146, LINC03235, LINGO1, LINS1, LIPA, LIPE, LIPT1, LIPT2,
LIPT2-AS1, LITAF, LITATS1, LIX1L, LIX1L-AS1, LLGL1, LLGL2, LLPH, LLPH-DT, LMAN1, LMAN2, LMAN2L, LMBR1, LMBR1L, LMBRD1, LMBRD2, LMCD1, LMF1, LMF2, LMLN, LMNA, LMNB1, LMNB1-DT, LMNB2, LMNTD2,
LMO1, LMO2, LMO4, LMO7, LMO7-AS1, LMTK2, LMTK3, LMX1B, LMX1B-DT, LNC-LBCS, LNCATV, LNCOC1, LNCTAM34A, LNP1, LNPEP, LNPK, LNX1-AS2, LNX2, LOC100128833, LOC100129422, LOC100129434, LOC100130612, LOC100287243, LOC100287290, LOC100287808,
LOC100288637, LOC100289230, LOC100419318, LOC100419928, LOC100419977, LOC100420066, LOC100420879, LOC100421658, LOC100422300, LOC100422399, LOC100422497, LOC100422519, LOC100505942, LOC100506235, LOC100506551, LOC100507053, LOC100507250, LOC100652758, LOC100996437, LOC100996660, LOC101926907, LOC101927344, LOC101927495, LOC101927557, LOC101927572,
LOC101927608, LOC101927609, LOC101927687, LOC101927702, LOC101927896, LOC101927993, LOC101928053, LOC101928087, LOC101928093, LOC101928295, LOC101928335, LOC101928401, LOC101928450, LOC101928782, LOC101929073, LOC101929270, LOC101929408, LOC101929494, LOC101929536, LOC101929566, LOC101929609, LOC102723324, LOC102723566, LOC102724023, LOC102724087,
LOC102724135, LOC102724159, LOC102724178, LOC102724594, LOC105274304, LOC105369147, LOC105369167, LOC105369728, LOC105369885, LOC105370047, LOC105370061, LOC105370103, LOC105370532, LOC105370645, LOC105370670, LOC105370802, LOC105370921, LOC105370941, LOC105370947, LOC105371062, LOC105371083, LOC105371430, LOC105371762, LOC105371789, LOC105372165,
LOC105372295, LOC105372430, LOC105372441, LOC105372480, LOC105372705, LOC105372988, LOC105373352, LOC105373418, LOC105373974, LOC105374088, LOC105374328, LOC105374629, LOC105376060, LOC105376805, LOC105376892, LOC105377134, LOC105378289, LOC105378482, LOC105379030, LOC105379327, LOC107984643, LOC107984948, LOC107985020, LOC107985101, LOC107985532,
LOC107986277, LOC107986400, LOC112268176, LOC115308161, LOC122526780, LOC124900193, LOC124900217, LOC124900275, LOC124900277, LOC124900339, LOC124900372, LOC124900430, LOC124900536, LOC124900637, LOC124901355, LOC124901405, LOC124901409, LOC124901619, LOC124901990, LOC124902108, LOC124902280, LOC124902453, LOC124902629, LOC124902723, LOC124902769,
LOC124903031, LOC124903523, LOC124903567, LOC124903574, LOC124903629, LOC124903667, LOC124903670, LOC124903852, LOC124903931, LOC124904039, LOC124904048, LOC124904154, LOC124904411, LOC124904522, LOC124904613, LOC124904631, LOC124904634, LOC124904642, LOC124904695, LOC124904890, LOC124904917, LOC124905119, LOC124905134, LOC124905176, LOC124905258,
LOC124906002, LOC124906712, LOC124907725, LOC124907880, LOC124908064, LOC124909376, LOC124909425, LOC127814295, LOC283683, LOC284788, LOC284798, LOC347097, LOC388282, LOC389199, LOC390251, LOC400026, LOC400347, LOC400622, LOC644169, LOC646012, LOC729654, LOC729732, LOC730098, LOC730668, LOC780529,
LOH12CR2, LONP1, LONP2, LONRF1, LONRF2P1, LONRF3, LOX, LOXL1-AS1, LOXL2, LOXL3, LOXL4, LPAR1, LPCAT1, LPCAT2, LPCAT3, LPCAT4, LPGAT1, LPGAT1-AS1, LPIN1, LPIN2, LPIN3, LPP, LPP-AS2, LRAT, LRATD1,
LRATD2, LRBA, LRCH1, LRCH3, LRCH4, LRFN2, LRFN3, LRFN4, LRFN5, LRGUK, LRIF1, LRIG1, LRIG2, LRIG2-DT, LRIG3, LRIG3-DT, LRP1, LRP10, LRP11, LRP11-AS1, LRP12, LRP2, LRP2BP, LRP3, LRP4,
LRP4-AS1, LRP5, LRP5L, LRP6, LRP8, LRPAP1, LRPPRC, LRR1, LRRC1, LRRC14, LRRC20, LRRC23, LRRC24, LRRC27, LRRC28, LRRC3, LRRC3-DT, LRRC34, LRRC36, LRRC37A11P, LRRC37A3, LRRC37A5P, LRRC37A6P, LRRC37B, LRRC40,
LRRC41, LRRC42, LRRC45, LRRC46, LRRC47, LRRC49, LRRC4C, LRRC51, LRRC56, LRRC57, LRRC58, LRRC59, LRRC63, LRRC71, LRRC72, LRRC75A, LRRC75B, LRRC8A, LRRC8B, LRRC8C, LRRC8C-DT, LRRC8D, LRRC8E, LRRC9, LRRCC1,
LRRD1, LRRFIP1, LRRFIP2, LRRIQ1, LRRIQ3, LRRK1, LRRK2, LRRN1, LRRN2, LRRTM1, LRSAM1, LRWD1, LSG1, LSM1, LSM10, LSM11, LSM12, LSM14A, LSM14B, LSM2, LSM4, LSM5, LSM6, LSM7, LSM8,
LSP1, LSP1P4, LSR, LSS, LTA4H, LTAP1, LTBP1, LTBP2, LTBP3, LTBP4, LTBR, LTN1, LTO1, LTV1, LUC7L, LUC7L2, LUC7L3, LURAP1, LUZP1, LVRN, LXN, LY6E, LY6G5C, LY6K, LY6S-AS1,
LY75, LY75-CD302, LYAR, LYL1, LYN, LYNX1, LYPD1, LYPD3, LYPD4, LYPD5, LYPLA1, LYPLA2, LYPLAL1, LYPLAL1-DT, LYRM1, LYRM2, LYRM4, LYRM7, LYRM9, LYSET, LYSMD1, LYSMD3, LYSMD4, LYST, LZIC,
LZTFL1, LZTR1, LZTS1, LZTS2, LZTS3, M1AP, M6PR, MACF1, MACIR, MACO1, MACROD1, MACROD2, MACROH2A1, MACROH2A2, MAD1L1, MAD2L1, MAD2L1BP, MAD2L2, MADCAM1, MADD, MAEA, MAEL, MAF1, MAFA, MAFB,
MAFF, MAFG, MAFK, MAFTRR, MAG, MAGED1, MAGED2, MAGEE1, MAGEF1, MAGEH1, MAGI1, MAGI1-IT1, MAGI2-AS3, MAGI3, MAGIX, MAGOH, MAGOH-DT, MAGOHB, MAGT1, MAHAC, MAIP1, MAJIN, MAK, MAK16, MALAT1,
MALL, MALSU1, MALT1, MAML1, MAML2, MAML3, MAMLD1, MAMSTR, MAN1A2, MAN1B1, MAN1B1-DT, MAN1C1, MAN2A1, MAN2A2, MAN2B1, MAN2B2, MAN2C1, MANBA, MANBAL, MANEA, MANEA-DT, MANEAL, MANF, MANSC1, MAOA,
MAP1A, MAP1B, MAP1LC3A, MAP1LC3B, MAP1LC3B2, MAP1S, MAP2, MAP2K1, MAP2K2, MAP2K3, MAP2K4, MAP2K4P1, MAP2K5, MAP2K5-DT, MAP2K6, MAP2K7, MAP3K1, MAP3K10, MAP3K11, MAP3K12, MAP3K13, MAP3K14, MAP3K15, MAP3K2, MAP3K2-DT,
MAP3K20, MAP3K21, MAP3K3, MAP3K4, MAP3K4-AS1, MAP3K5, MAP3K6, MAP3K7, MAP3K7CL, MAP3K8, MAP3K9, MAP3K9-DT, MAP4, MAP4K1, MAP4K2, MAP4K3, MAP4K3-DT, MAP4K4, MAP4K5, MAP6, MAP6D1, MAP7, MAP7-AS1, MAP7D1, MAP7D2,
MAP7D3, MAP9, MAPDA, MAPK1, MAPK10, MAPK12, MAPK14, MAPK1IP1L, MAPK3, MAPK4, MAPK6, MAPK6-DT, MAPK7, MAPK8, MAPK8IP1, MAPK8IP2, MAPK8IP3, MAPK9, MAPKAP1, MAPKAPK2, MAPKAPK3, MAPKAPK5, MAPKAPK5-AS1, MAPKBP1, MAPRE1,
MAPRE2, MAPT, MARCHF10, MARCHF2, MARCHF3, MARCHF4, MARCHF5, MARCHF6, MARCHF6-DT, MARCHF7, MARCHF8, MARCHF9, MARCKS, MARF1, MARK1, MARK2, MARK2P19, MARK3, MARK4, MARS1, MARS2, MARVELD1, MARVELD2, MAST1, MAST2,
MAST3, MAST4, MASTL, MAT2A, MAT2B, MATCAP1, MATCAP2, MATN1-AS1, MATN2, MATN3, MATR3, MAU2, MAVS, MAX, MAZ, MB, MB21D2, MBD1, MBD2, MBD3, MBD3L1, MBD4, MBD5, MBD6, MBIP,
MBLAC2, MBNL1, MBNL2, MBOAT1, MBOAT2, MBOAT7, MBP, MBTD1, MBTPS1, MBTPS2, MCAM, MCAT, MCCC1, MCCC2, MCEE, MCF2L, MCF2L2, MCFD2, MCFD2-AS1, MCIDAS, MCL1, MCM10, MCM2, MCM3, MCM3AP,
MCM3AP-AS1, MCM4, MCM5, MCM7, MCM8, MCM8-AS1, MCM9, MCMBP, MCMDC2, MCOLN1, MCOLN2, MCOLN3, MCPH1, MCPH1-DT, MCRIP1, MCRIP2, MCRS1, MCTP1, MCTP2, MCTS1, MCTS2, MCU, MCUB, MCUR1, MDC1,
MDFI, MDFIC, MDGA1, MDGA2, MDH1, MDH1B, MDH2, MDM2, MDM4, MDN1, MDP1, ME1, ME2, ME3, MEA1, MEAF6, MEAK7, MECOM, MECP2, MECR, MED1, MED10, MED12, MED12L, MED13,
MED13L, MED14, MED15, MED16, MED17, MED18, MED19, MED20, MED21, MED22, MED23, MED24, MED25, MED26, MED27, MED28, MED28-DT, MED29, MED30, MED31, MED4, MED6, MED7, MED8, MED9,
MEF2A, MEF2C, MEF2C-AS1, MEF2C-AS2, MEF2D, MEG3, MEGF10, MEGF6, MEGF8, MEGF9, MEI1, MEIG1, MEIKIN, MEIOC, MEIOSIN, MEIS1, MEIS2, MEIS3, MEIS3P2, MELK, MELTF, MELTF-AS1, MEMO1, MEMO1P4, MEN1,
MEPCE, MERTK, MESD, MET, METAP1, METAP1D, METAP2, Metazoa_SRP, METRN, METRNL, METTL1, METTL13, METTL14, METTL14-DT, METTL15, METTL16, METTL17, METTL18, METTL21A, METTL22, METTL23, METTL24, METTL25, METTL25B, METTL26,
METTL27, METTL2A, METTL2B, METTL3, METTL4, METTL5, METTL6, METTL8, METTL9, MEX3B, MEX3C, MEX3D, MFAP3, MFAP4, MFF, MFF-DT, MFGE8, MFHAS1, MFN1, MFN2, MFSD1, MFSD11, MFSD12, MFSD2A, MFSD6,
MFSD8, MGA, MGAT1, MGAT2, MGAT4A, MGAT4B, MGAT4C, MGAT5, MGAT5B, MGC16275, MGLL, MGME1, MGMT, MGRN1, MGST1, MGST2, MGST3, MHENCR, MIA, MIA2, MIA2-AS1, MIA3, MIB1, MIB2, MICA,
MICAL1, MICAL2, MICAL3, MICALL1, MICALL2, MICB, MICOS10, MICOS10-DT, MICOS13, MICU1, MICU2, MICU3, MID1, MID1IP1, MID2, MIDEAS, MIDEAS-AS1, MIDN, MIEF2, MIEN1, MIER1, MIER2, MIER3, MIF, MIF4GD,
MIF4GD-DT, MIGA1, MIGA2, MIIP, MILIP, MIMS1, MIMS2, MINCR, MINDY1, MINDY2, MINDY2-DT, MINDY3, MINDY4, MINK1, MINPP1, MIOS, MIPEP, MIPEPP3, MIPOL1, MIR100HG, MIR106B, MIR1193, MIR1244-2, MIR1289-1, MIR1293,
MIR1302-3, MIR130AHG, MIR132, MIR1343, MIR135B, MIR137HG, MIR150, MIR152, MIR153-1, MIR1538, MIR17HG, MIR181C, MIR181D, MIR191, MIR1915, MIR1915HG, MIR193A, MIR193B, MIR193BHG, MIR194-2HG, MIR196A1, MIR210, MIR210HG, MIR2113HG, MIR212,
MIR219A2HG, MIR22HG, MIR25, MIR27A, MIR301B, MIR3124, MIR3131, MIR3143, MIR3150BHG, MIR3153, MIR3178, MIR3180-5, MIR3181, MIR3185, MIR3188, MIR3189, MIR3190, MIR3193, MIR3194, MIR3199-2, MIR31HG, MIR320A, MIR324, MIR340, MIR34AHG,
MIR34B, MIR34C, MIR3613, MIR3621, MIR3622B, MIR3661, MIR3663, MIR3665, MIR3678, MIR376A1, MIR376A2, MIR376B, MIR378D2HG, MIR3912, MIR3913-1, MIR3928, MIR3936HG, MIR4258, MIR4259, MIR4281, MIR4425, MIR4434, MIR4449, MIR4453HG, MIR4458HG,
MIR4466, MIR4470, MIR4479, MIR4482, MIR4487, MIR4492, MIR4500HG, MIR4508, MIR4512, MIR4515, MIR4519, MIR4520-2, MIR4521, MIR4522, MIR4530, MIR4531, MIR4536-1, MIR4540, MIR4632, MIR4638, MIR4664, MIR4665, MIR4669, MIR4673, MIR4674,
MIR4695, MIR4710, MIR4716, MIR4717, MIR4726, MIR4727, MIR4733, MIR4733HG, MIR4734, MIR4754, MIR4757, MIR4783, MIR4787, MIR4795, MIR4999, MIR503, MIR5087, MIR5088, MIR5091, MIR5188, MIR5191, MIR548AL, MIR548AW, MIR5588, MIR5680,
MIR5689HG, MIR5695, MIR5696, MIR5699, MIR5708, MIR574, MIR5787, MIR584, MIR6080, MIR6081, MIR6089, MIR6090, MIR615, MIR616, MIR638, MIR648, MIR654, MIR6737, MIR6752, MIR6781, MIR6783, MIR6784, MIR6790, MIR6794, MIR6797,
MIR6811, MIR6821, MIR6832, MIR6853, MIR6864, MIR6865, MIR6879, MIR7-3, MIR7-3HG, MIR7155, MIR760, MIR762, MIR762HG, MIR770, MIR7845, MIR8059, MIR8078, MIR9-1HG, MIR9-3HG, MIR924HG, MIR93, MIR933, MIR99AHG, MIRLET7I, MIRLET7IHG,
MIS12, MIS18A, MIS18BP1, MISFA, MISO1, MISP, MISP3, MITD1, MITF, MIX23, MIXL1, MKI67, MKKS, MKLN1, MKLN1-AS, MKNK1, MKNK2, MKRN1, MKRN2, MKRN3, MKS1, MLEC, MLF1, MLF1-DT, MLF2,
MLH1, MLH3, MLKL, MLLT1, MLLT10, MLLT3, MLLT6, MLNR, MLPH, MLST8, MLX, MLXIP, MLXIPL, MLYCD, MMAB, MMACHC, MMADHC, MMD, MME, MMGT1, MMP11, MMP14, MMP16, MMP17, MMP2,
MMP24, MMP24OS, MMP25, MMP28, MMP7, MMRN2, MMS19, MMS22L, MMUT, MN1, MNAT1, MND1, MNMIP1, MNS1, MNT, MNX1, MOAP1, MOB1A, MOB1B, MOB2, MOB3A, MOB3B, MOB3C, MOB4, MOCOS,
MOCS1, MOCS2, MOCS2-DT, MOCS3, MOGAT2, MOGS, MOK, MON1A, MON1B, MON2, MORC2, MORC2-AS1, MORC3, MORC4, MORF4L1, MORF4L2, MORN1, MORN2, MORN3, MORN4, MORN5, MOSMO, MOSPD1, MOSPD2, MOSPD3,
MOV10, MOXD1, MPC1, MPC1L, MPC2, MPDU1, MPDU1-AS1, MPDZ, MPG, MPHOSPH10, MPHOSPH6, MPHOSPH8, MPI, MPLKIP, MPND, MPO, MPP1, MPP2, MPP3, MPPE1, MPRIP, MPST, MPV17, MPV17L, MPV17L2,
MPZL1, MPZL3, MRAP, MRAP2, MRAS, MRC1, MRC2, MRE11, MREG, MRFAP1, MRFAP1L1, MRFAP1L2, MRGBP, MRI1, MRM1, MRM2, MRM3, MRNIP, MRNIP-DT, MRO, MROH1, MROH2A, MROH3P, MROH6, MROH8,
MRPL1, MRPL10, MRPL11, MRPL12, MRPL13, MRPL14, MRPL15, MRPL16, MRPL17, MRPL18, MRPL19, MRPL2, MRPL20, MRPL20-AS1, MRPL21, MRPL22, MRPL23, MRPL24, MRPL27, MRPL28, MRPL3, MRPL30, MRPL32, MRPL33, MRPL34,
MRPL35, MRPL36, MRPL37, MRPL38, MRPL39, MRPL4, MRPL40, MRPL41, MRPL42, MRPL43, MRPL44, MRPL45, MRPL46, MRPL47, MRPL48, MRPL49, MRPL50, MRPL51, MRPL52, MRPL53, MRPL54, MRPL55, MRPL57, MRPL58, MRPL9,
MRPS10, MRPS11, MRPS12, MRPS14, MRPS15, MRPS16, MRPS17, MRPS18A, MRPS18B, MRPS18C, MRPS2, MRPS21, MRPS22, MRPS23, MRPS24, MRPS25, MRPS26, MRPS27, MRPS28, MRPS30, MRPS30-DT, MRPS31, MRPS31P5, MRPS33, MRPS34,
MRPS35, MRPS5, MRPS6, MRPS7, MRPS9, MRRF, MRS2, MRTFA, MRTFB, MRTO4, MSANTD2, MSANTD2-AS1, MSANTD3, MSANTD4, MSC, MSC-AS1, MSH2, MSH3, MSH5, MSH5-SAPCD1, MSH6, MSI2, MSL1, MSL2, MSL3,
MSL3P1, MSMO1, MSMP, MSN, MSRA, MSRB1, MSRB3, MST1, MST1L, MST1R, MSTO1, MSX1, MSX2, MT-TP, MT1A, MT1F, MT1H, MT1JP, MT1M, MT1X, MT2A, MT3, MTA1, MTA1-DT, MTA2,
MTA3, MTAP, MTARC2, MTBP, MTCH1, MTCH2, MTCL1, MTCL2, MTCL3, MTCP1, MTDH, MTDHP1, MTDHP2, MTERF1, MTERF2, MTERF3, MTERF4, MTF1, MTF2, MTFMT, MTFP1, MTFR1, MTFR1L, MTFR2, MTG1,
MTG2, MTHFD1, MTHFD1L, MTHFD2, MTHFD2L, MTHFD2P1, MTHFD2P3, MTHFD2P7, MTHFR, MTHFS, MTHFSD, MTIF2, MTIF3, MTLN, MTM1, MTMR1, MTMR10, MTMR11, MTMR12, MTMR14, MTMR2, MTMR3, MTMR4, MTMR8, MTMR9,
MTMR9LP, MTNAP1, MTNR1A, MTO1, MTOR, MTPAP, MTPN, MTR, MTRES1, MTREX, MTRF1, MTRF1L, MTRFR, MTRR, MTSS1, MTSS2, MTTP, MTURN, MTUS1, MTUS1-DT, MTX1, MTX2, MTX3, MUC1, MUC12,
MUC12-AS1, MUC22, MUC5AC, MUC5B, MUL1, MUS81, MUTYH, MVB12A, MVB12B, MVD, MVK, MVP, MX1, MXD1, MXD3, MXD4, MXI1, MXRA7, MXRA8, MYADM, MYADML2, MYB, MYBBP1A, MYBL1, MYBL2,
MYBPC2, MYC, MYCBP, MYCBP2, MYCBP2-AS1, MYCBPAP, MYCL, MYCN, MYD88, MYDGF, MYEF2, MYEOV, MYF5, MYG1, MYH10, MYH11, MYH14, MYH9, MYH9-DT, MYL11, MYL12-AS1, MYL12A, MYL12B, MYL5, MYL6,
MYL6B, MYL6B-AS1, MYLIP, MYLK, MYLK2, MYNN, MYO10, MYO15A, MYO15B, MYO18A, MYO19, MYO1B, MYO1B-AS1, MYO1C, MYO1D, MYO1E, MYO1F, MYO1H, MYO3A, MYO5A, MYO5B, MYO5C, MYO6, MYO9A, MYO9B,
MYOCD, MYOF, MYOM2, MYOM3, MYORG, MYPOP, MYRF, MYRIP, MYSM1, MYZAP, MZF1, MZT1, MZT2A, MZT2B, N4BP1, N4BP2, N4BP2L1, N4BP2L2, NAA10, NAA15, NAA16, NAA25, NAA30, NAA35, NAA38,
NAA40, NAA50, NAA50P2, NAA60, NAA80, NAAA, NAB1, NAB2, NABP1, NABP2, NACA, NACC1, NACC2, NADK, NADK2, NADSYN1, NAE1, NAF1, NAGA, NAGK, NAGLU, NAGPA, NAGPA-AS1, NAIF1, NALCN,
NALF2, NALT1, NAMPT, NAMPT-AS1, NAMPTP1, NANOS1, NANOS3, NANP, NANS, NAP1L1, NAP1L4, NAPA, NAPB, NAPEPLD, NAPG, NAPRT, NAPSB, NARF, NARF-AS2, NARS1, NARS2, NASP, NAT10, NAT14, NAT16,
NAT9, NATD1, NAV1, NAV2, NAXD, NAXE, NBAS, NBDY, NBEA, NBEAL1, NBEAL2, NBN, NBPF1, NBPF11, NBPF12, NBPF14, NBPF15, NBPF19, NBPF25P, NBPF3, NBPF9, NBR1, NBR2, NCALD, NCAM1-AS2,
NCAPD2, NCAPD3, NCAPG, NCAPG2, NCAPH, NCAPH2, NCBP1, NCBP2, NCBP2AS2, NCBP3, NCCRP1, NCDN, NCEH1, NCK1, NCK1-DT, NCK2, NCKAP1, NCKAP5-AS2, NCKAP5L, NCKIPSD, NCLN, NCOA1, NCOA2, NCOA3, NCOA4,
NCOA5, NCOA6, NCOA7, NCOR1, NCOR2, NCR3LG1, NCS1, NCSTN, NDC80, NDE1, NDEL1, NDFIP1, NDFIP2, NDFIP2-AS1, NDOR1, NDRG1, NDRG2, NDRG3, NDRG4, NDST1, NDST2, NDST3, NDUFA10, NDUFA11, NDUFA12,
NDUFA13, NDUFA2, NDUFA3, NDUFA5, NDUFA6, NDUFA6-DT, NDUFA7, NDUFA8, NDUFA9, NDUFAB1, NDUFAF1, NDUFAF2, NDUFAF3, NDUFAF4, NDUFAF5, NDUFAF6, NDUFAF7, NDUFAF8, NDUFB1, NDUFB10, NDUFB11, NDUFB2, NDUFB2-AS1, NDUFB3, NDUFB4,
NDUFB5, NDUFB6, NDUFB7, NDUFB8, NDUFB9, NDUFC1, NDUFC2, NDUFC2-KCTD14, NDUFS1, NDUFS2, NDUFS3, NDUFS4, NDUFS5, NDUFS6, NDUFS7, NDUFS8, NDUFV1, NDUFV1-DT, NDUFV2, NDUFV2-AS1, NDUFV3, NEAT1, NEBL, NECAB1, NECAB3,
NECAP1, NECAP2, NECTIN1, NECTIN2, NECTIN3, NEDD1, NEDD4, NEDD4L, NEDD8, NEDD8-MDP1, NEDD9, NEFL, NEFM, NEGR1, NEIL1, NEIL2, NEIL3, NEK1, NEK10, NEK11, NEK2, NEK2-DT, NEK3, NEK4, NEK4P2,
NEK5, NEK6, NEK7, NEK8, NEK9, NELFA, NELFB, NELFCD, NELFE, NELL2, NEMF, NEMP1, NEMP2, NEMP2-DT, NENF, NEO1, NEPRO-AS1, NET1, NETO2, NEU1, NEU2, NEU3, NEURL1, NEURL1B, NEURL2,
NEURL4, NF1, NF2, NFASC, NFAT5, NFATC1, NFATC2, NFATC2IP, NFATC3, NFATC4, NFE2, NFE2L1, NFE2L1-DT, NFE2L2, NFE2L3, NFIA, NFIB, NFIB-AS1, NFIC, NFIL3, NFIX, NFKB1, NFKB2, NFKBIA, NFKBIB,
NFKBID, NFKBIE, NFKBIL1, NFKBIZ, NFRKB, NFS1, NFU1, NFX1, NFXL1, NFYA, NFYB, NFYC, NGDN, NGEF, NGF, NGFR, NGLY1, NGRN, NHEJ1, NHERF1, NHERF2, NHLRC1, NHLRC2, NHLRC3, NHP2,
NHS, NHSL1, NHSL2, NHSL3, NIBAN2, NIBAN3, NICN1, NICOL1, NID1, NID2, NIF3L1, NIFK, NIFK-AS1, NIFKP5, NIFKP8, NIN, NINJ1, NINJ2, NINJ2-AS1, NINL, NIP7, NIPA1, NIPA2, NIPAL1, NIPAL2,
NIPAL3, NIPAL4, NIPBL, NIPSNAP1, NIPSNAP2, NIPSNAP3B, NISCH, NIT1, NIT2, NKAIN1, NKAIN3, NKAIN4, NKAPD1, NKAPP1, NKD1, NKD2, NKILA, NKIRAS1, NKIRAS2, NKPD1, NKRF, NKTR, NKX2-3, NKX2-5, NKX3-1

Factor: CRTC2 (CREB regulated transcription coactivator 2)
